Compound: Kinome_1351
Species: Homo sapiens
Database: DSigDB
Evidence: kinase inhibitor profiling, Roche panel

Targets (2):
- ROCK1 (Rho associated coiled-coil containing protein kinase 1): Ki 12.5893 nM
- ROCK2 (Rho associated coiled-coil containing protein kinase 2): Ki 3.16228 nM
